Organism: Xenopus tropicalis
Source: Alliance of Genome Resources disease annotations
Evidence codes: IEA electronic annotation

Associated genes (15):
- bmp4 (bone morphogenetic protein 4): implicated via orthology, IEA based on dpp (Dme)
- acvr2a (activin A receptor type 2A): implicated via orthology, IEA based on put (Dme)
- dusp10 (dual specificity phosphatase 10, gene 1): implicated via orthology, IEA based on puc (Dme)
- hivep3 (HIVEP zinc finger 3): implicated via orthology, IEA based on shn (Dme)
- bmpr1b (bone morphogenetic protein receptor type 1B): implicated via orthology, IEA based on tkv (Dme)
- smad9 (SMAD family member 9): implicated via orthology, IEA based on Mad (Dme)
- smad1 (SMAD family member 1): implicated via orthology, IEA based on Mad (Dme)
- hivep1 (HIVEP zinc finger 1): implicated via orthology, IEA based on shn (Dme)
- bmp2 (bone morphogenetic protein 2): implicated via orthology, IEA based on dpp (Dme)
- smad4 (SMAD family member 4): implicated via orthology, IEA based on Med (Dme), SMAD4 (Hsa), Smad4 (Mmu)
- smad10 (SMAD family member 10): implicated via orthology, IEA based on Med (Dme)
- hivep2 (human immunodeficiency virus type I enhancer binding protein 2): implicated via orthology, IEA based on shn (Dme)
- dusp10.2 (dual specificity phosphatase 10, gene 2): implicated via orthology, IEA based on puc (Dme)
- acvr2b (activin A receptor type 2B): implicated via orthology, IEA based on put (Dme)
- bmpr1a (bone morphogenetic protein receptor type 1A): implicated via orthology, IEA based on BMPR1A (Hsa), Bmpr1a (Mmu), tkv (Dme)

Disease: juvenile polyposis syndrome
A gastrointestinal system disease that is characterized by predisposition to hamartomatous benign polyps in the gastrointestinal tract, specifically in the stomach, small intestine, colon, and rectum.
Identifier: DOID:0050787
Synonyms: BMPR1A-related juvenile polyposis; familial polyposis of entire gastrointestinal tract; GENERALIZED JUVENILE POLYPOSIS/JUVENILE POLYPOSIS COLI; JIP; JPS; juvenile intestinal polyposis
Parent terms: is a autosomal dominant disease; is a Cronkhite-Canada syndrome; is a Hereditary Neoplastic Syndromes
Child terms with annotated genes: juvenile polyposis-hereditary hemorrhagic telangiectasia syndrome (1)
